# chromosomal 5-methylcytosine DNA demethylation pathway

Organism: Macaca mulatta
Source: Gene Ontology annotations
Aspect: biological process
Evidence codes: IEA electronic annotation

A process that chemically modifies 5-methylcytosine (5meC) to make it a substrate for the base excision repair pathway, which then restores the unmodified cytosine.

Genes annotated directly (3):
- TET1 (tet methylcytosine dioxygenase 1): involved in, IEA
- TET2 (tet methylcytosine dioxygenase 2): involved in, IEA
- TET3 (tet methylcytosine dioxygenase 3): involved in, IEA

Identifier: GO:0141166
Parent terms: is a DNA metabolic process
